Organism: Dictyostelium discoideum
Source: Gene Ontology annotations
Aspect: biological process
Evidence codes: IDA direct assay

Genes annotated directly (3):
- mhcA (myosin II heavy chain): involved in, IDA PMID:16901894; IDA PMID:19955408
- myoB (class I myosin): involved in, IDA PMID:18089562
- myoJ (hypothetical protein): involved in, IDA PMID:18650439

GO term: actin-myosin filament sliding
The sliding movement of actin thin filaments and myosin thick filaments past each other.
Identifier: GO:0033275
Parent terms: is a actin-mediated cell contraction
